Compound: PD181592
Species: Homo sapiens
Database: Probes & Drugs

Targets (4):
- HTR1A (5-hydroxytryptamine receptor 1A): cellular pActivity 6.92
- SLC6A3 (solute carrier family 6 member 3): cellular pActivity 6.0
- SLC6A4 (solute carrier family 6 member 4): cellular pActivity 7.13
- SLC6A2 (solute carrier family 6 member 2): cellular pActivity 7.12
